Organism: Homo sapiens
Source: miEAA, miRTarBase mature

microRNAs (156):
hsa-let-7a-3p, hsa-let-7b-3p, hsa-let-7f-1-3p, hsa-let-7f-2-3p, hsa-miR-101-3p, hsa-miR-101-5p, hsa-miR-103a-3p, hsa-miR-107, hsa-miR-1185-1-3p, hsa-miR-1185-2-3p, hsa-miR-124-5p, hsa-miR-1252-3p, hsa-miR-1255a, hsa-miR-1255b-5p, hsa-miR-1266-3p, hsa-miR-1287-5p, hsa-miR-138-2-3p, hsa-miR-139-5p, hsa-miR-142-3p, hsa-miR-144-3p, hsa-miR-1470, hsa-miR-17-5p, hsa-miR-1827, hsa-miR-192-3p, hsa-miR-193b-3p,
hsa-miR-196a-5p, hsa-miR-196b-5p, hsa-miR-203a-3p, hsa-miR-205-5p, hsa-miR-208a-5p, hsa-miR-208b-5p, hsa-miR-2110, hsa-miR-23a-5p, hsa-miR-23b-5p, hsa-miR-25-3p, hsa-miR-27b-3p, hsa-miR-297, hsa-miR-300, hsa-miR-302a-5p, hsa-miR-30a-5p, hsa-miR-30b-5p, hsa-miR-30c-5p, hsa-miR-30d-5p, hsa-miR-30e-5p, hsa-miR-3117-5p, hsa-miR-3120-3p, hsa-miR-3124-3p, hsa-miR-3127-3p, hsa-miR-3135b, hsa-miR-3145-3p,
hsa-miR-3147, hsa-miR-3149, hsa-miR-3150a-3p, hsa-miR-32-5p, hsa-miR-335-5p, hsa-miR-338-3p, hsa-miR-3613-5p, hsa-miR-3622a-5p, hsa-miR-363-3p, hsa-miR-367-3p, hsa-miR-381-3p, hsa-miR-3909, hsa-miR-3923, hsa-miR-3973, hsa-miR-424-3p, hsa-miR-425-5p, hsa-miR-4255, hsa-miR-4260, hsa-miR-4271, hsa-miR-4282, hsa-miR-4287, hsa-miR-4310, hsa-miR-4418, hsa-miR-4423-3p, hsa-miR-4425,
hsa-miR-4469, hsa-miR-450a-2-3p, hsa-miR-4530, hsa-miR-455-3p, hsa-miR-4666a-3p, hsa-miR-4667-3p, hsa-miR-4668-5p, hsa-miR-4685-3p, hsa-miR-4694-5p, hsa-miR-4725-3p, hsa-miR-4781-3p, hsa-miR-4789-5p, hsa-miR-5002-5p, hsa-miR-5088-3p, hsa-miR-509-3-5p, hsa-miR-509-5p, hsa-miR-513b-3p, hsa-miR-5197-5p, hsa-miR-520g-3p, hsa-miR-520h, hsa-miR-539-5p, hsa-miR-548ac, hsa-miR-548ag, hsa-miR-548ai, hsa-miR-548as-3p,
hsa-miR-548av-3p, hsa-miR-548az-5p, hsa-miR-548ba, hsa-miR-548bb-3p, hsa-miR-548d-3p, hsa-miR-548g-3p, hsa-miR-548h-3p, hsa-miR-548m, hsa-miR-548t-5p, hsa-miR-548u, hsa-miR-548z, hsa-miR-5572, hsa-miR-5582-5p, hsa-miR-5589-3p, hsa-miR-5680, hsa-miR-5681b, hsa-miR-570-5p, hsa-miR-574-5p, hsa-miR-587, hsa-miR-6124, hsa-miR-615-3p, hsa-miR-619-3p, hsa-miR-646, hsa-miR-6512-3p, hsa-miR-6516-5p,
hsa-miR-6720-5p, hsa-miR-6732-5p, hsa-miR-6744-5p, hsa-miR-675-3p, hsa-miR-6755-5p, hsa-miR-6756-3p, hsa-miR-6763-5p, hsa-miR-6765-3p, hsa-miR-6780b-5p, hsa-miR-6800-3p, hsa-miR-6806-5p, hsa-miR-6810-5p, hsa-miR-6852-3p, hsa-miR-6854-5p, hsa-miR-6857-5p, hsa-miR-6884-3p, hsa-miR-7113-3p, hsa-miR-7152-5p, hsa-miR-7157-5p, hsa-miR-7161-5p, hsa-miR-767-5p, hsa-miR-7705, hsa-miR-7844-5p, hsa-miR-7849-3p, hsa-miR-7856-5p,
hsa-miR-8087, hsa-miR-877-3p, hsa-miR-92a-3p, hsa-miR-92b-3p, hsa-miR-935, hsa-miR-98-3p

microRNA set: LCOR
